Organism: Homo sapiens
Source: ChEA3 tissue library, breast
Content: genes co-expressed with the factor in samples of this tissue

Co-expressed genes (300):
RP11-126O22.8, NPIPB7, PNPT1, RP11-126O22.6, ISLR2, RP5-967N21.2, KCNN2, MROH5, NKAIN1P1, ZNF366, ZNF382, ZNF788P, SRGAP3, RP13-147D17.1, LCN15, POM121L2, OTX2, WNT4, PRMT8, ART2BP, RP4-614C10.5, RP11-814M22.2, AJAP1, GAPDHS, RP1-154J13.2,
RP4-666O22.3, RP1-192P9.1, GLB1L2, HPCA, KRTAP9-4, MROH2B, PPP1R10P1, CTD-2194F4.2, RP11-564H18.1, KRTAP9-9, PRDM13, PPP3R2, VN1R70P, QTRT1, GLDCP1, MTND4P3, SOX1, BP-2168N6.1, CDRT15P14, COX6CP3, SIGLEC26P, IGKV2-38, UQCRHP4, AC068287.1, RP1-232L24.5,
IGHV3-76, RP11-165D20.1, CTB-179I1.3, CTD-2028E8.1, COX6CP11, IGKV2-19, AC079112.1, IGKV3OR2-5, TBC1D21, OR4F28P, SFTPA3P, OR9I1, RP11-552J9.11, ARHGAP25, PIGQP1, OR6C74, KRTAP5-3, GS1-542M4.3, OR10R1P, KRT8P50, RP11-769N21.2, KCND3, XCL2, CLDN25, MAGEB6B,
AC010975.2, AF213884.1, CT47B1, TAS2R16, KRTAP4-4, BDH2P1, RP11-407A16.1, OR52I2, MTND4P10, MYBPC2, KNOP1P3, RP11-38O23.7, OR4L1, PHF7, RP11-18M17.1, RP11-583F24.3, CTD-2319I12.9, RP11-178C3.7, RP11-583F24.4, VN1R67P, RP11-215C7.3, OR5T1, AC093106.4, OR5BB1P, KRT125P,
AC087762.1, NPBWR1, RP1-20N18.4, RPS26P56, RP11-305E17.4, FAM90A23, TAAR3P, IGLVIV-53, RP11-10F11.4, RP11-541M12.3, CFAP299, ERICH6, PPIAL4E, EXOC5P1, RP11-344N17.15, MTND5P8, RP11-464I4.1, DEFB118, OR1B1, RP11-492O8.1, USP9YP3, NMNAT1P5, LYARP1, APOBEC1, OR1L1,
URAD, OVOL2, OR1Q1, PEX12P1, FAM47B, HNRNPFP1, CTD-2616J11.15, LAPTM4BP1, RPL7P31, TAS2R9, PPP2R2DP1, CTD-2522B17.8, PKMP4, RP11-552J9.1, H2AC11, AC016894.1, OR2T4, RP11-498E11.2, RPS3P2, CIR1P3, RP11-527L4.9, C16orf78, AC004006.2, OR1L3, UBE2NP1,
MSRB1P1, KRT18P58, DGKK, KRT18P54, PA2G4P1, VN1R5, TRAV3, EEF1DP6, CH507-216K13.1, AC016734.2, TRIM80P, TMPPE, RP11-28O3.1, OR10G6, ACSM5P1, RP11-255A11.4, ABHD17AP6, RP13-88F20.1, GRAMD4P4, C2orf69P1, PIK3R6, HADHAP1, NDUFB4P5, TRIM51BP, RP11-459O16.7,
RP11-375N15.1, SLC25A38P1, IGKV2D-38, RP11-46I8.4, MTND4P30, RPS3AP3, HMGB1P18, RP11-747H12.1, RP11-321E2.5, ZWILCH, IGHV3-33-2, CBL, OR2T7, ALPI, FAM166AP5, CT47A11, GHC-602D8.2, HMGN1P28, BX004987.1, RP11-404K5.3, SYT5, RP11-154P18.2, RP11-471G13.2, KRTAP10-1, RP11-147I11.1,
RP11-369K17.2, INGX, CNN2P7, LINC00265-2P, OR7L1P, PCOTH, RP11-384B12.3, IGHVIII-76-1, RAC1P5, IGKV2-18, RP11-571M6.15, ENPP7P12, SSU72L5, AC000078.5, ASS1P10, AADACL4, AKR1B10P2, PRDX4P1, PRMT7, TAS2R8, RP13-347D8.7, CTB-50L17.14, PRSS50, RP11-6K23.1, AC083899.1,
SLC9B1P1, RP11-409C19.2, SLC15A5, LKAAEAR1, RP11-93M12.1, RPL23AP66, SOX6, OR4A41P, CALN1, RP11-552J9.9, TOP3BP1, RP11-125A15.3, NMNAT1P4, AC007389.2, RP11-285M22.2, MRPS21P8, CTD-2571L23.9, RP11-693I21.1, CFAP53P1, RP1-321E8.5, RP11-159H20.3, C11orf40, RP11-445P17.5, S100PBP, RP3-355L5.3,
RIT2, SPATA31B1P, AQP7P5, MTND4P33, DEFB121, AP000435.3, HYDIN, RP11-504E21.1, PRR25, RP1-223D17.1, ELMO2P1, OPN1MW2, NDUFA12P1, KCNC1, CRYGFP, FOXK2, RPL23AP80, RPS26P24, OR2H5P, SRD5A1P1, KRT2, RP1-140J1.4, RPL31P20, RP11-206F17.2, KRTAP4-12,
KRT16P4, RP13-77O11.8, SSX15P, RP11-552E4.3, RP11-294C11.3, ARIH2P1, RP11-126O22.11, AC009474.1, L34079.2, SPAM1, SAGE2P, RP11-301M17.1, CEP72, CHMP4A, JAKMIP1, AC092162.2, FEM1AP3, LRRC53, PIGL, RPH3A, RP11-126O22.2, RP11-10O17.1, MTND5P35, HSPA8P17, KRTAP11-1

Transcription factor: VAX1 (ventral anterior homeobox 1)
